Organism: Drosophila melanogaster
Source: Alliance of Genome Resources disease annotations
Evidence codes: IEA electronic annotation

Associated genes (1):
- sima (similar): marker via orthology, IEA based on HIF1A (Hsa)

Disease: olfactory neuroblastoma
A malignant olfactory neuroblastoma arising from the olfactory epithelium of the superior nasal cavity and cribriform plate. It is uncommon (3% of nasal tumors) and rarely is associated with the production of excess hormones (e.g., SIADH, Cushing Syndrome). It has a high propensity for multiple local recurrences and bony metastases. (From Holland et al., Cancer Medicine, 3rd ed, p1245; J Laryngol Otol 1998 Jul;112(7):628-33)
Identifier: DOID:369
Synonyms: Aesthesioneuroblastoma; aesthesioneuroblastomas; asthesioneuroblastoma; Esthesioneuroblastoma; Esthesioneuroblastomas; esthesioneuroepithelioma
Parent terms: is a olfactory nerve disease; is a malignant olfactory nerve neoplasm; is a neuroblastoma
